Organism: Gallus gallus
Source: Gene Ontology annotations
Aspect: molecular function
Evidence codes: IBA biological aspect of ancestor

Genes annotated directly (1):
- LGALS3 (galectin 3): enables, IBA

Further genes annotated to more specific terms (2):
LGALS1A, LGALS1B

GO term: disaccharide binding
Binding to a disaccharide. Disaccharides are sugars composed of two monosaccharide units.
Identifier: GO:0048030
Parent terms: is a oligosaccharide binding
Child terms with annotated genes: lactose binding (2)
